GO term: mesenchymal cell differentiation
Species: Homo sapiens
Database: Gene Ontology annotations
Description: The process in which a relatively unspecialized cell acquires specialized features of a mesenchymal cell. A mesenchymal cell is a loosely associated cell that is part of the connective tissue in an organism. Mesenchymal cells give rise to more mature connective tissue cell types.
Identifier: GO:0048762
Parent terms: is a cell differentiation; part of mesenchyme development
Child terms with annotated genes: epithelial to mesenchymal transition (76); mesenchymal cell fate commitment (1); mesenchymal cell development (5); neural crest cell differentiation (52); mesenchymal cell differentiation involved in lung development (1); mesenchymal cell differentiation involved in kidney development (6); cardiac endothelial to mesenchymal transition (1); mesenchymal cell differentiation involved in bone development (1)
Aspect: biological process
Evidence codes: IDA direct assay; IEA electronic annotation; IMP mutant phenotype; ISS sequence or structural similarity; TAS traceable author statement

Genes annotated directly (9):
- BMP2 (bone morphogenetic protein 2): involved in, IDA PMID:9693150
- BMP7 (bone morphogenetic protein 7): involved in, IDA PMID:9693150
- FGFR2 (fibroblast growth factor receptor 2): involved in, ISS
- HMGA2 (high mobility group AT-hook 2): involved in, IMP PMID:17624332; IMP PMID:7606786
- ISL1 (ISL LIM homeobox 1): involved in, ISS
- SNAI1 (snail family transcriptional repressor 1): involved in, IEA
- SNAI2 (snail family transcriptional repressor 2): involved in, IEA
- TGFBR1 (transforming growth factor beta receptor 1): involved in, TAS PMID:9759503; ISS
- ZFP64 (ZFP64 zinc finger protein): involved in, IMP PMID:18430783

Further genes annotated to more specific terms (116):
- AKNA (AT-hook transcription factor)
- AMELX (amelogenin X-linked)
- ARB2A (ARB2 cotranscriptional regulator A)
- CDC42 (cell division cycle 42)
- CDH2 (cadherin 2)
- CHRD (chordin)
- CORO1C (coronin 1C)
- CTNNB1 (catenin beta 1)
- CUL1 (cullin 1)
- CUL7 (cullin 7)
- CYP26C1 (cytochrome P450 family 26 subfamily C member 1)
- DDX17 (DEAD-box helicase 17)
- DDX5 (DEAD-box helicase 5)
- DLG5 (discs large MAGUK scaffold protein 5)
- EDN1 (endothelin 1)
- EDNRA (endothelin receptor type A)
- EFNA1 (ephrin A1)
- ENG (endoglin)
- EOMES (eomesodermin)
- EPB41L5 (erythrocyte membrane protein band 4.1 like 5)
- ERBB4 (erb-b2 receptor tyrosine kinase 4)
- FBXL17 (F-box and leucine rich repeat protein 17)
- FGF12 (fibroblast growth factor 12)
- FGF8 (fibroblast growth factor 8)
- FGFR1 (fibroblast growth factor receptor 1)
- FN1 (fibronectin 1)
- FOLR1 (folate receptor alpha)
- FOXC1 (forkhead box C1)
- FOXF2 (forkhead box F2)
- FRZB (frizzled related protein)
- GDNF (glial cell derived neurotrophic factor)
- GFAP (glial fibrillary acidic protein)
- GSC (goosecoid homeobox)
- GSK3B (glycogen synthase kinase 3 beta)
- HAND2 (heart and neural crest derivatives expressed 2)
- HAS2 (hyaluronan synthase 2)
- HEY1 (hes related family bHLH transcription factor with YRPW motif 1)
- HEY2 (hes related family bHLH transcription factor with YRPW motif 2)
- HEYL (hes related family bHLH transcription factor with YRPW motif like)
- HGF (hepatocyte growth factor)
- HIF1A (hypoxia inducible factor 1 subunit alpha)
- HNRNPAB (heterogeneous nuclear ribonucleoprotein A/B)
- HTR2B (5-hydroxytryptamine receptor 2B)
- IGF1 (insulin like growth factor 1)
- JAG1 (jagged canonical Notch ligand 1)
- KBTBD8 (kelch repeat and BTB domain containing 8)
- KLHL12 (kelch like family member 12)
- LEF1 (lymphoid enhancer binding factor 1)
- LOXL2 (lysyl oxidase like 2)
- LOXL3 (lysyl oxidase like 3)
- LRP6 (LDL receptor related protein 6)
- MEF2C (myocyte enhancer factor 2C)
- MIR21 (microRNA 21)
- MIR326 (microRNA 326)
- MSX1 (msh homeobox 1)
- NCAM1 (neural cell adhesion molecule 1)
- NOG (noggin)
- NOLC1 (nucleolar and coiled-body phosphoprotein 1)
- NOTCH1 (notch receptor 1)
- NOTCH4 (notch receptor 4)
- NRG1 (neuregulin 1)
- NRP1 (neuropilin 1)
- NRP2 (neuropilin 2)
- NRTN (neurturin)
- OLFM1 (olfactomedin 1)
- OSR1 (odd-skipped related transcription factor 1)
- OTUD5 (OTU deubiquitinase 5)
- PAX2 (paired box 2)
- PDCD4 (programmed cell death 4)
- PDCD6 (programmed cell death 6)
- PEF1 (penta-EF-hand domain containing 1)
- PHACTR4 (phosphatase and actin regulator 4)
- PHOX2B (paired like homeobox 2B)
- PITX2 (paired like homeodomain 2)
- POLR1B (RNA polymerase I subunit B)
- RADIL (Rap associating with DIL domain)
- RANBP3L (RAN binding protein 3 like)
- RBPJ (recombination signal binding protein for immunoglobulin kappa J region)
- RBX1 (ring-box 1)
- ROCK1 (Rho associated coiled-coil containing protein kinase 1)
- ROCK2 (Rho associated coiled-coil containing protein kinase 2)
- S100A4 (S100 calcium binding protein A4)
- SACK1D (scaffolding CK1 anchoring protein D)
- SEMA3A (semaphorin 3A)
- SEMA3C (semaphorin 3C)
- SEMA3D (semaphorin 3D)
- SEMA3F (semaphorin 3F)
- SHH (sonic hedgehog signaling molecule)
- SIX1 (SIX homeobox 1)
- SIX2 (SIX homeobox 2)
- SKP1 (S-phase kinase associated protein 1)
- SLC39A10 (solute carrier family 39 member 10)
- SLC39A6 (solute carrier family 39 member 6)
- SMAD4 (SMAD family member 4)
- SOX10 (SRY-box transcription factor 10)
- SOX8 (SRY-box transcription factor 8)
- SOX9 (SRY-box transcription factor 9)
- SP6 (Sp6 transcription factor)
- SPRY1 (sprouty RTK signaling antagonist 1)
- STAT1 (signal transducer and activator of transcription 1)
- TAPT1 (transmembrane anterior posterior transformation 1)
- TASOR (transcription activation suppressor)
- TBX1 (T-box transcription factor 1)
- TBX20 (T-box transcription factor 20)
- TBX3 (T-box transcription factor 3)
- TCF21 (transcription factor 21)
- TCOF1 (treacle ribosome biogenesis factor 1)
- TGFB1 (transforming growth factor beta 1)
- TGFB2 (transforming growth factor beta 2)
- TGFBR2 (transforming growth factor beta receptor 2)
- TGFBR3 (transforming growth factor beta receptor 3)
- TGFBR3L (transforming growth factor beta receptor 3 like)
- TRIM28 (tripartite motif containing 28)
- WNT4 (Wnt family member 4)
- WNT5A (Wnt family member 5A)
- WNT8A (Wnt family member 8A)
